Organism: Rattus norvegicus
Source: PathWhiz, Enrichment Map gene sets
Note: members projected from human orthologs

Genes (15):
Abcc4, Cmpk1, Slc22a3, Sult1a1, Pcyt1a, Dck, Slc22a1, Abcb1a, Slc22a2, Abcg2, Pcyt2, Abcc1, Abcc3, Nme1, Pgk1

Pathway: Lamivudine Metabolism Pathway
Identifier: PW000625
